HSDL2
Homo sapiens, miEAA, miRTarBase mature

microRNAs (5):
hsa-miR-15a-5p, hsa-miR-16-5p, hsa-miR-3121-3p, hsa-miR-328-3p, hsa-miR-577
